Organism: Homo sapiens
Source: ChEA3 tissue library, endocrine glands
Content: genes co-expressed with the factor in samples of this tissue

Co-expressed genes (300):
RP11-375N9.2, OR51A9P, FMO10P, OR7H1P, MTATP6P4, HSPA8P20, DNM1P17, RP11-466J24.1, RP11-59O2.1, BNIP3P19, AC073072.6, RP11-206P5.1, AC079150.2, TRBV29OR9-2, RP11-216P16.6, DUX4L4, RP11-622O11.5, RP4-551E13.2, SPAG11A, APOBEC3AP1, CTC-512J14.1, RP11-401F2.2, CBX3P7, OR10B1P, RP5-1052M9.1,
SLC25A1P4, GPS2P2, RCC2P3, MTND4P28, IFITM8P, RPL30P16, RP11-567B20.2, AC018641.7, RP11-101K23.1, RP11-589C21.1, RP11-560L11.1, OR5D14, LCE2B, EIF1P5, FTLP4, RP11-323K10.1, RP11-812E19.12, RP11-440D17.2, CYLC1, OR8K3, VN1R35P, CLDN17, ZNF519P1, RP4-581O6.1, RP11-642E20.3,
RP11-397E7.2, LCE2A, NEFMP1, RP11-429P7.1, KRT16P4, RP3-477M7.6, TRAPPC13P1, OR2G3, KRT18P48, RP11-798K23.3, AKR1B10P1, ELOCP21, RBM22P1, TRBJ2-3, MAS1LP2, AC099799.1, VN1R69P, RP1-241P17.7, SUMO1P1, YWHAZP8, TLR12P, AF013593.1, CTB-179I1.3, SSU72L6, RP11-496I2.8,
RP11-270L13.1, OR6C2, RP11-332P22.2, RP11-15H20.2, PDYN, AC208162.1, AC225828.1, AC254847.1, OR10AH1P, RP11-813B8.1, CENPUP1, FIMP1, RP4-552O12.1, LRRC34P1, TPRX2, RP11-158O16.1, PRNT, RP11-510I6.3, DNM1P38, RP11-231C14.8, MTCO2P17, OR10H2, MTCYBP13, POM121L3P, RPS4XP23,
IZUMO3, KRTAP20-3, RNF19BPY, RP11-336N8.2, LCE4A, DUX4L47, LCN9, TRIM60P19, AC093162.3, OR1E1, AP001187.11, KRT18P9, RP11-377H23.1, MTND4P7, OR5J1P, RARRES2P10, UNC93B5, CTB-60E11.11, RP11-1H8.6, RP11-351E7.2, IGLVIV-53, AC007064.29, GARS1P1, MOB1AP2, OR4C2P,
RP11-226P1.1, BEND3P2, RP11-372K20.1, HMGB3P15, MTND6P17, NPAP1P7, SERPINB8P1, AC037482.2, RP3-522D1.2, MTND6P2, MRPS16P1, CTD-2613O8.1, OR5AP1P, ATG4AP1, AC012075.1, RP11-10F11.3, ELOCP30, AC114814.2, CNN2P11, HAUS8P1, OR7G15P, OR8K4P, RP11-1360M22.10, RP11-162D9.1, RP11-515C16.7,
RP11-593F5.1, SRD5A1P1, SSX19P, MTND1P30, RP11-1072C15.7, PPP1R1AP2, GS1-466O4.3, RP11-468N14.10, KRTAP4-2, DUX4L13, OR6U2P, OR5L2, AC019084.7, IL9RP4, OR10AK1P, NF1P3, EXTL2P1, RP11-315O8.1, RPSAP73, CTD-2210A23.1, RP5-884C9.3, OR4D9, MTND3P13, RP11-569H17.1, RP11-535I24.2,
RP11-681H10.1, CTC-338M12.13, RP11-21C4.4, SNRPEP10, AC092646.1, AC114755.3, AC110754.3, RP11-180I4.1, RP11-8L8.1, RP11-12D5.6, MTND1P33, CSF2RBP1, OR51F1, RP11-51C14.1, RP11-533K11.1, NDUFA5P1, RP6-204F4.2, MTND4P18, KB-1582A10.1, JCHAINP1, CDX4, YBX2P1, KRTAP13-5P, OR6K4P, RP11-55C6.1,
RP11-335L23.2, OR6C5P, RP11-533K9.3, RP11-265D19.7, RP13-313G19.2, IFNA12P, RP11-1217F2.18, RP4-800O15.3, EIF4E2P2, RPL9P33, OR4U1P, OR7E90P, OR5D17P, GLUD1P9, NIP7P1, RP11-554D14.1, GLYCAM1, RP11-506B6.5, RP11-432M8.13, AC002486.2, RP11-175I17.6, RP11-61D1.2, RP11-322A17.3, KRTAP19-8, EIF4A2P5,
GS1-388B5.5, HSPE1P14, PSKH2, MTND2P39, KRT18P64, RP11-275O18.1, OR56A7P, SRMP1, RP11-618I10.3, AP006288.1, RAB28P3, RSL24D1P9, RP11-60C6.6, MEAF6P1, KLF8P1, MTND6P15, RP4-736I12.1, CLRN2, CTC-327F10.1, OR5AO1P, TAAR2, SALL4P2, MTATP6P14, MTHFD2P5, RP11-266I3.9,
CUL4AP1, MTHFD2P4, OR11H5P, RP11-690D19.4, OR7E18P, RP11-45J1.1, AC062022.1, OR2Y1, LL22NC03-30E12.13, SPTLC1P5, RP11-293F5.8, COX6CP12, RPL17P37, MTND4P8, SPINT3, OR4F1P, GM2AP2, RP11-46I8.1, OR4M1, MESTP2, CARS1P1, RP13-228J13.9, DUX4L10, DUX4L11, DUX4L14,
DUX4L15, SPTLC1P3, DUX4L12, CTD-2062O1.1, RPL21P108, RP11-164A6.1, RP11-196D18.2, OR4B1, PPP1R11P1, FUNDC2P3, KLF3P2, CYCSP1, EIF4EBP2P3, RP11-667M19.5, RP11-304C12.4, RP11-359P18.7, OR5AK3P, GAGE12H, AC009313.2, PHKG1P4, RP11-126O22.3, SALL4P6, RP11-468N14.09, RP3-344J20.1, TOMM22P6

Transcription factor: OLIG2 (oligodendrocyte transcription factor 2)
